Organism: Canis lupus familiaris
Source: Gene Ontology annotations
Aspect: biological process
Evidence codes: IBA biological aspect of ancestor; IEA electronic annotation

Genes annotated directly (3):
- A0A8I3P1T6: involved in, IEA; IBA
- PDSS1 (decaprenyl diphosphate synthase subunit 1): involved in, IEA; IBA
- GGPS1 (geranylgeranyl diphosphate synthase 1): involved in, IEA; IBA

Genes annotated directly: involved in, IEA (10):
CRPPA, HMGCR, MVK, IDI1, COQ2, FDPS, PDSS2, HMGCS1, HMGCS2, MVD

Further genes annotated to more specific terms (11):
DHRS9, RPE65, ALDH1A3, DPM1, RBP1, DHDDS, PMVK, DPM2, DHRS3, ALDH1A1, LSS

GO term: isoprenoid biosynthetic process
The chemical reactions and pathways resulting in the formation of an isoprenoid compound, isoprene (2-methylbuta-1,3-diene) or compounds containing or derived from linked isoprene (3-methyl-2-butenylene) residues.
Identifier: GO:0008299
Synonyms: isoprenoid anabolism; isoprenoid biosynthesis; isoprenoid formation; isoprenoid synthesis
Parent terms: is a isoprenoid metabolic process; is a lipid biosynthetic process
Child terms with annotated genes: isopentenyl diphosphate biosynthetic process (5); polyprenol biosynthetic process (1); terpenoid biosynthetic process (15)
